SSH2 (Homo sapiens): relations recorded in curated interaction databases

SSH2 interacts with ACTB (BioGRID/HPRD) [PMID 11832213]; ACTR1A (BioGRID) [PMID 34079125]; ANLN (IntAct/BioGRID) [PMID 26496610]; BAG3 (BioGRID) [PMID 23824909]; CAPZA2 (IntAct/BioGRID) [PMID 26496610]; CFL1 (HPRD) [PMID 11832213]; CFTR (IntAct) [PMID 29924966]; CIT (BioGRID) [PMID 31586073]; CTBP1 (IntAct) [PMID 31041561]; DBN1 (IntAct/BioGRID) [PMID 26496610]; ELAVL1 (BioGRID) [PMID 19322201]; FLNA (IntAct/BioGRID) [PMID 26496610]; GAN (BioGRID) [PMID 26460568]; HECTD1 (BioGRID) [PMID 33961781]; IQGAP1 (IntAct/BioGRID) [PMID 26496610]; KIF20A (BioGRID) [PMID 31586073]; KIF3A (IntAct/BioGRID) [PMID 26496610]; LIMA1 (IntAct/BioGRID) [PMID 26496610]; LIMK1 (BIND) [PMID 15660133]; MYH9 (IntAct/BioGRID) [PMID 26496610]; MYO18A (IntAct/BioGRID) [PMID 26496610]; MYO19 (IntAct/BioGRID) [PMID 26496610]; MYO1D (IntAct/BioGRID) [PMID 27880917]; NUPR1 (BioGRID) [PMID 32780723]; PPP1CB (IntAct/BioGRID) [PMID 26496610].
SSH2 interacts with PRNP (BioGRID) [PMID 36543142]; SFN (IntAct/BioGRID) [PMID 36931259]; SYNPO (IntAct/BioGRID) [PMID 26496610]; TRIM25 (BioGRID) [PMID 29117863]; VIRMA (BioGRID) [PMID 29507755]; XPO1 (BioGRID) [PMID 26673895]; YWHAB (IntAct/BioGRID) [PMID 36931259]; YWHAE (IntAct/BioGRID) [PMID 35271311, 36931259]; YWHAG (IntAct/BioGRID) [PMID 36931259]; YWHAH (IntAct/BioGRID) [PMID 36931259]; YWHAQ (IntAct/BioGRID) [PMID 36931259]; YWHAZ (BIND/IntAct/BioGRID) [PMID 15660133, 35271311, 36931259]; ZYX (BioGRID) [PMID 34079125].